MM253
Homo sapiens, Enrichr library DepMap CRISPR GeneDependency CellLines 2023

Set type: genes whose CRISPR knockout reduces the fitness of a cancer cell line
Resource: https://depmap.org/

Genes (435):
METTL23, UQCC1, PXN, HAP1, H2BC26, USP32, PARS2, KCND3, NDUFA6, TBC1D10B, DPY30, SDHAF1, RCC2, TNS3, KRT80, GMNN, UMPS, UBE2A, BCAS3, ADPRS, ICE2, KIFBP, SLC20A1, ANP32E, TOR2A,
DIP2B, ATP1B3, TUBG2, ENPP7, ATP5MC1, IDUA, TYRO3, ZBTB45, PPP2R2A, KATNB1, SIRT7, RPUSD4, MRPL48, C8orf33, CCND3, OAZ1, GNAQ, TOX4, CTAGE9, SPACA4, KRTAP17-1, PIM3, RAB21, BIRC6, CDS1,
RELA, MAFK, CCDC43, TMX2, CDCA3, COQ10A, RAB10, RHOF, HYI, SCO2, FAM50A, PPP1R3E, HSD3B1, EMSY, KRT83, MAPK1, UBE2Z, RSPH9, NAA38, MZF1, H4C4, KIF18B, ZNF839, C17orf58, RDM1,
MRPS31, PPA2, BLTP2, PIGY, UQCRQ, DVL3, LAP3, H4C1, PROCR, DDN, CXXC1, LTB4R, COPS9, ZEB2, CSH2, HSD17B10, KRTAP4-3, GIGYF1, PIF1, ANKRD65, RDH5, SCYL1, MGAT2, NONO, DDIT3,
PRDX2, STAMBP, SYNPO2L, PHF12, TFAP4, TSC22D2, SOX15, IRF4, ATP23, SCRT1, ELOA, TMCO6, KRTAP5-1, CFAP410, AGBL3, DIDO1, CHRNA4, SCAF1, VCPKMT, GPRIN2, TMEM140, CLPP, AP3B1, COQ2, SIMC1,
OR2T2, EFNA3, APOC1, CKAP2L, SDHB, H1-2, ESPN, SNAP29, EP300, ATP5ME, RARS2, FAAP100, H2BC3, GATC, LMTK1, CYB5B, SLC25A38, USP19, TMEM240, WDR83OS, C2orf68, HOXA11, ANKRD53, FANCM, HOXD13,
FBXO22, HOXC11, POM121, HEXIM1, CIT, NDUFA12, LAMTOR4, MCMBP, RSAD1, GARIN1A, BRK1, ENDOG, OR4N2, ANKRD52, ZDHHC18, MGA, RAB13, NSMCE1, MYG1, PDCD6, CEND1, RRAGA, DBP, TRIM61, SELENOH,
ZMYM2, TEDC2, NPB, XTBD1, RRP36, UCHL5, SCNN1D, RASIP1, EXO1, AVEN, TMEM44, NME2, KRTAP4-8, CRLF3, UBR5, MATN1, TSC2, NDUFAF3, COA3, PAQR3, HNRNPR, GPR62, ZNF281, CEP131, UBQLN1,
EEF1AKMT3, RILP, MLX, SOWAHC, TLCD1, AKR1B15, KRT33A, NUTM2A, COX5B, SOX9, SIGLEC11, NFKBIE, H2AC25, SSX5, NSUN5, SLC4A1AP, CCDC137, UQCC3, H3C3, GOLGA6B, ULK1, WDTC1, SCNM1, TWF1, LLPH,
NOA1, HCRT, MAP2K1, PPP6C, PHF23, PDS5A, BRAF, DNM1, CACNB3, STT3B, NDUFB4, NDUFAF6, ASF1A, GLI4, PAGR1, TMEM238, CLK2, MMP23B, CDH1, RAPGEFL1, UBE2S, CEP43, C17orf75, NDUFC1, LGALS7B,
CYC1, TBC1D9B, PLA2G1B, TIMMDC1, PPIH, UQCR10, PIK3CD, CDK6, DICER1, MARCHF9, EHMT2, CARM1, MRPL47, AKIRIN1, FERMT2, MSRB1, SERINC4, H3C1, ZFAND5, HSF1, FSCN1, KIF2C, MINDY2, RANBP3, MITF,
VCPIP1, BRI3, NDUFS2, UBE2O, STAG2, ANKRD17, DPM3, ZNF696, CC2D1B, PPM1G, ARF6, COX4I1, H3C11, IGSF3, FKRP, MRPL17, UCN, FAAP20, MBNL1, GAGE12H, RANBP1, EEF1AKMT2, HOXC5, H2AC8, PRRC2A,
KCNA3, ITGAV, NDUFA2, HOXC8, UBE2Q1, PTBP1, JAZF1, C12orf57, KLHL11, MDM2, CCDC22, NPHP4, CYP2A13, CHRAC1, IDH3A, UBA6, ATP6V0A2, TMSB10, PSPC1, NDUFA13, SETDB1, HIF1AN, TBL2, LTAP1, MED19,
COX11, HAPLN2, C4orf46, DPH2, AHCYL1, SLC38A2, BARD1, WDR44, KDM5C, MRPL12, ZNF593, SIX1, CENPX, HARS2, LCMT2, PSMG1, KNTC1, OVCA2, LAGE3, BLM, CRAMP1, AARD, KLF16, PTMS, MUC20,
NDE1, NDUFB6, ROPN1L, AURKAIP1, YPEL1, ZNF511, GPX8, HSPA6, SOX10, GJA3, NOTUM, ERAL1, TIPRL, CEP97, MAP2K2, PDCD6IP, NDUFB11, MRM1, SUZ12, CKS2, POC1A, CT55, CLCC1, CDC50A, MIEN1,
NAA30, ZNRD2, PNKD, KIAA1143, SMG8, ATF7IP, NDUFA8, PAXIP1, EXOC8, GOT2, H1-4, PDCL, NFE2L3, POLE3, TK1, KRTAP9-6, HAPSTR1, MT2A, INHBE, RNF168, ADSS2, GCN1, COX18, IPPK, KCNJ9,
JMJD6, PBX2, H3C4, COX6B1, SPMAP1, CNIH4, SPTSSA, VOPP1, SACK1E, DND1, SLFNL1, ISYNA1, DMRTC2, PIGW, TPH2, PTK2, STAT5A, CCNT1, MED25, TFAP2A, ARID2, EPOP, MEN1, PMVK, TRMT10C,
DUSP22, MEX3A, FNDC10, CCDC9, REX1BD, PPM1D, HOXC10, TMEM86B, LRRC37A3, TEKT4
